Organism: Mus musculus
Source: Gene Ontology annotations
Aspect: biological process
Evidence codes: IBA biological aspect of ancestor; IDA direct assay; IEA electronic annotation; IGI genetic interaction; IMP mutant phenotype; ISO sequence orthology; ISS sequence or structural similarity; NAS non-traceable author statement

Genes annotated directly (30):
- Atf4 (activating transcription factor 4): involved in, ISO; IEA
- Gabra2: involved in, IEA; ISO
- Phf24 (PHD finger protein 24): acts upstream of or within, IMP PMID:25242222
- Slc12a2 (solute carrier family 12, member 2): acts upstream of or within, ISO
- Gabrg2: acts upstream of or within, IDA PMID:12574411 | involved in, NAS PMID:34417930; IEA; ISO
- Gabrr2: acts upstream of or within, IMP PMID:12019334
- Gabra4: involved in, IEA; ISS; ISO
- Gabra6: involved in, NAS PMID:34417930; IEA
- Htr1a (5-hydroxytryptamine (serotonin) receptor 1A): acts upstream of or within, IMP (part of adult behavior) PMID:16925594
- Atp1a3 (ATPase, Na+/K+ transporting, alpha 3 polypeptide): acts upstream of or within, IMP PMID:27549929
- Cit (citron): involved in, ISO
- Gnai2 (G protein subunit alpha i2): involved in, IBA; ISO; IEA
- Cacnb4 (calcium channel, voltage-dependent, beta 4 subunit): acts upstream of or within, IMP (occurs in lateral thalamic group) PMID:7472490; IMP (occurs in nucleus reuniens) PMID:7472490; IMP (occurs in reticular thalamic nucleus) PMID:7472490; IMP (occurs in neocortex) PMID:7562514; 1 more
- Gabrb2: involved in, NAS PMID:34417930; IEA; ISS; ISO
- Pianp (PILR alpha associated neural protein): acts upstream of or within, IMP PMID:31511635
- Gabrb3: acts upstream of or within, ISO PMID:7893750 | involved in, NAS PMID:34417930; ISS; IEA; ISO
- Plcl2 (phospholipase C-like 2): acts upstream of or within, IGI with Plcl1 (occurs in hippocampal neuron) PMID:16754670 | involved in, IBA; IEA
- Htr4 (5 hydroxytryptamine (serotonin) receptor 4): involved in, ISO
- Gabbr2: involved in, ISS; IBA; ISO; IEA
- Gabrq: acts upstream of or within, ISS PMID:10804200
- Gabrb1: involved in, ISS; IEA; ISO
- Cacna1a (calcium channel, voltage-dependent, P/Q type, alpha 1A subunit): acts upstream of or within, IMP (occurs in brain) PMID:8565963
- Gabbr1: acts upstream of or within, IDA PMID:20400944 | involved in, IBA; ISO; IEA
- Shisa7 (shisa family member 7): involved in, IDA PMID:31601770; IBA
- Gpr156 (G protein-coupled receptor 156): involved in, IBA
- Gabra1: involved in, IEA; ISO
- Gabrd: involved in, NAS PMID:34417930; IEA; ISS; ISO
- Plcl1 (phospholipase C-like 1): acts upstream of or within, IGI with Plcl2 (occurs in hippocampal neuron) PMID:16754670 | involved in, IBA; IEA
- Bdnf (brain derived neurotrophic factor): acts upstream of or within, IDA (occurs in hippocampal neuron) PMID:16754670
- Gabre: acts upstream of or within, ISS PMID:10804200 | involved in, ISO

Genes annotated directly: involved in, IEA (4):
- Gabra3
- Gabra5
- Gabrg1
- Gabrg3

Complexes and other annotated entities (4):
- GABA-A receptor, alpha4-beta2-delta: involved in, ISS
- GABA-A receptor, alpha6-beta2-delta: involved in, NAS PMID:34417930
- GABA-A receptor, alpha6-beta3-delta: involved in, NAS PMID:34417930
- GABA-A receptor, alpha6-beta3-gamma2: involved in, NAS PMID:34417930

GO term: gamma-aminobutyric acid signaling pathway
The series of molecular signals generated by the binding of gamma-aminobutyric acid (GABA, 4-aminobutyrate), an amino acid which acts as a neurotransmitter in some organisms, to its receptor on the surface of a target cell.
Identifier: GO:0007214
Synonyms: 4-aminobutanoate signaling pathway; 4-aminobutanoate signalling pathway; 4-aminobutyrate signaling pathway; 4-aminobutyrate signalling pathway; GABA signaling pathway; GABA signalling pathway
Parent terms: is a cell-cell signaling
